Organism: Rattus norvegicus
Source: SMPDB, Enrichment Map gene sets
Note: members projected from human orthologs

Genes (11):
Agl, Amy2, Gck, Gpi, Gusb, Hk2, Pgm2l1, Pygl, Ugdh, Ugp2, Ugt2b1

Pathway: Glycogenosis, Type IV. Amylopectinosis, Anderson Disease
Identifier: SMP0120837
